Organism: Arabidopsis thaliana
Source: AGRIS AtRegNet

Unconfirmed direct targets, activated, PMID 25265867 (1):
VND7

Transcription factor: NAC6 (AT5G39610)
